Organism: Arabidopsis thaliana
Source: Plant Cistrome DAP-seq (O'Malley et al. 2016)
Assay: DAP-seq on native, methylated leaf genomic DNA
Peaks: 994
Target rule: peak summit from 1,000 bp upstream to 200 bp downstream of the gene start

Genes with a peak near their start (259):
APRL7, UGT73C6, LSM3A, AT4G32790, AT4G18450, AT4G23510, AT1G47885, AT1G17960, AT4G13680, AT2G29360, AT3G24780, OFP17, AT5G02385, AT2G06908, CRK36, AT3G21120, AT4G29030, AT5G39230, BCS1, AT4G21700, PKS2, AT1G62150, AT3G53040, AT1G11684, HSBP,
AT3G04150, AT3G28321, PPa5, AT5G37140, AT2G01023, AT3G46260, PAP28, AT2G02410, AT5G65660, AT3G03510, AT5G13210, AT1G20520, AT1G26410, AT3G41761, AT1G30660, AT3G13230, AT5G03668, AT5G09770, AT4G05380, MIR156h, TBL43, AT1G67856, AT5G60080, CA2, MGP4,
AT5G43390, NAC057, AT2G29040, AT2G47010, SPPL5, AT1G78940, AT1G06923, AT2G07213, MIR847, AT1G66930, CRF6, STP6, OTP86, SRP2, AT5G22190, AT4G23360, AT1G16905, AT3G53490, AT1G21528, AT1G80150, AT4G22485, AT3G06640, RR20, AT1G52550, AT2G07687,
PUR7, SRD2, SK21, AT1G26730, AT5G37320, AT4G32510, AT3G50290, AT5G46490, AT4G20790, AT5G39390, AT2G23400, AT2G11778, PHB4, AT3G45965, BAG2, AT4G08740, AT1G60750, AT1G63522, AT3G14970, AT3G47660, AT5G02140, RR17, AT4G12735, AT5G37220, AT3G48020,
AT5G49350, G18F, AT3G44760, AT2G46190, DGS1, NAC010, RLP7, AT4G12731, TRM6, APX3, SRO3, AT5G55840, U6-29, AT3G46901, CNGC16, AT4G12065, AT3G46890, AT4G10820, AT1G35330, AT5G33370, AT1G43600, AT1G62160, CDKC;1, AT5G28320, QWRF7,
AT1G74870, AT1G12850, TRXF2, MLP168, AT2G18190, AT1G60505, XYLT, AT2G31410, AT1G63530, GA2OX2, AT1G23840, AT3G51325, AT1G27050, AT5G55150, AT4G13840, AT3G56510, AT3G16851, AT5G53635, AT3G53550, AT1G61610, AT4G07932, FAD5, AT2G24255, ANAC087, AT3G51320,
AT1G52780, GNA1, AT4G08730, ABCA3, AT5G63690, AT2G34380, AT5G29210, AT1G21990, AT4G12940, SLK2, AT2G29930, ARI16, PIF7, emb2731, GC4, AT3G46050, AT4G36420, MGP3, CRR28, AT3G04200, AT3G22720, AT1G05700, AT2G03565, AT3G07250, CRK13,
NHL25, AT5G05910, AT4G05494, AT5G14990, MOL1, AT3G02590, RLP55, AT2G20720, AT4G39670, AT4G17780, CRL, AT1G67000, CRF8, AT2G29820, SIS3, COBL10, LUL2, HDG7, AT5G28931, BIM2, AT3G60960, PKS1, AT2G43960, AT5G03580, AT2G04050,
AT3G05746, AT4G22940, AT2G29790, ATAF1, AT4G31615, AT1G03660, GEX1, bZIP43, AT3G18880, AT5G46530, RPS17, PDK1, AT2G18193, AT1G62310, AT2G24390, AT1G49110, AT4G05260, AT4G09100, RPL24A, AT3G63360, RRP41, AT4G09970, AT4G04690, Nek7, AT1G57565,
AT1G07190, AT3G14520, AT3G13900, AT1G01390, AT5G26114, AT5G62970, AT4G30030, AT5G51360, TBL19, AT4G32785, AT2G05420, AT5G48710, AT1G33925, AT3G11770, HSP23.6-MITO, AT2G12475, AT4G31620, AT2G30942, MAP2B, AT3G15040, AT5G10210, AT2G43700, ROPGEF9, AT3G61111, AT2G24380,
AT4G02870, AT1G26200, CYP86C2, AGL103, AT1G27260, AT1G77730, AT1G29720, AT1G12855, AT1G62170

Regulon: AT1G19040 binding targets
Family: NAC
Product: NAC (No Apical Meristem) domain transcriptional regulator superfamily protein
GEO sample: GSM1925575
